abnormality of the 1st metacarpal
Homo sapiens, Harmonizome dataset HPO Gene-Disease Associations

A structural anomaly of the first metacarpal. (Human Phenotype Ontology, HP_0010009)

Link: http://compbio.charite.de/hpoweb/showterm?id=HP:0010009
Set type: phenotype
Association: gene-phenotype associations by mapping disease genes to disease phenotypes
Measurement: association by data aggregation

Genes (9):
- HOXA13 (homeobox A13)
- NOG (noggin)
- SALL4 (spalt like transcription factor 4)
- SETBP1 (SET binding protein 1)
- ACVR1 (activin A receptor type 1)
- GDF5 (growth differentiation factor 5)
- IHH (Indian hedgehog signaling molecule)
- CANT1 (calcium activated nucleotidase 1)
- PCNT (pericentrin)
